GO term: regulation of muscle system process
Species: Xenopus tropicalis
Database: Gene Ontology annotations
Description: Any process that modulates the frequency, rate or extent of a muscle system process, a multicellular organismal process carried out by any of the organs or tissues in a muscle system.
Identifier: GO:0090257
Parent terms: is a regulation of system process
Regulates: regulates muscle system process
Child terms with annotated genes: regulation of muscle contraction (24); regulation of muscle hypertrophy (1); regulation of muscle adaptation (1); regulation of relaxation of muscle (1)
Aspect: biological process
Evidence codes: IBA biological aspect of ancestor; IEA electronic annotation

Genes annotated directly (2):
- dmd.3 (LOC105946662): involved in, IBA
- scn5a (sodium channel, voltage gated, type V alpha subunit): acts upstream of or within, IEA

Further genes annotated to more specific terms (26):
adra1a, adra1b, adra2c, adrb2, akap6, atp2a2, casq1, casq2, chrm2, chrm3, edn1, edn2, edn3, fkbp1a, fkbp1b, mtpn, nmu, obscn, rnf207, setd3, strit1, tnni3k, tnnt1, tnnt2, tnnt3,
ttn
